decreased renal glomerular filtration rate
Mus musculus, Mouse Genome Informatics, Mammalian Phenotype annotations of single-gene genotypes

less than the normal volume of water filtered out of the plasma through glomerular capillary walls into the Bowman's capsule per unit time

Identifier: MP:0005528
Synonyms: decreased GFR; decreased kidney glomerular filtration rate; reduced kidney glomerular filtration rate; reduced renal glomerular filtration rate
Parent terms: is a abnormal renal glomerular filtration rate

Genes whose perturbation gives this phenotype (15):
- Ren1 (renin 1 structural): Ren1<tm1Bjm>/Ren1<tm1Bjm> PMID:16895910
- Col4a3 (collagen, type IV, alpha 3): Col4a3<tm1Jhm>/Col4a3<tm1Jhm> PMID:8947561
- Ptpro (protein tyrosine phosphatase receptor type O): Ptpro<tm1Wig>/Ptpro<tm1Wig> PMID:11086029
- Clcnkb (chloride channel, voltage-sensitive Kb): Clcnkb<em1Haca>/Clcnkb<em1Haca> PMID:27421685
- Adcy3 (adenylate cyclase 3): Adcy3<tm1Drs>/Adcy3<tm1Drs> PMID:19174512
- Ptgs2 (prostaglandin-endoperoxide synthase 2): Ptgs2<tm1Jed>/Ptgs2<tm1Jed> PMID:11115063; Ptgs2<tm1Unc>/Ptgs2<tm1Unc> PMID:11115063
- Hnf1a (HNF1 homeobox A): Hnf1a<tm1Mya>/Hnf1a<tm1Mya> PMID:8598044; Hnf1a<tm2Mya>/Hnf1a<tm2Mya> PMID:8598044
- Abcg2 (ATP binding cassette subfamily G member 2 (Junior blood group)): Abcg2<em1Omw>/Abcg2<em1Omw> PMID:32488095
- Kcnj1 (potassium inwardly-rectifying channel, subfamily J, member 1): Kcnj1<tm1Ges>/Kcnj1<tm1Ges> PMID:12122007
- Vegfa (vascular endothelial growth factor A): Vegfa<tm1Pec>/Vegfa<tm1Pec> PMID:12039984
- Crim1 (cysteine rich transmembrane BMP regulator 1): Crim1<Gt(KST264)Byg>/Crim1<Gt(KST264)Byg> PMID:17460146
- Lgmn (legumain): Lgmn<tm1Cptr>/Lgmn<tm1Cptr> PMID:21292981
- Sgk1 (serum/glucocorticoid regulated kinase 1): Sgk1<tm1Kuhl>/Sgk1<tm1Kuhl> PMID:12417564
- Umod (uromodulin): Umod<tm1Kuma>/Umod<tm1Kuma> PMID:15522986; Umod<Urehd1>/Umod<+> PMID:17264314; Umod<Urehd1>/Umod<Urehd1> PMID:23748428
- Gata5 (GATA binding protein 5): Gata5<tm1.2Nemr>/Gata5<tm1.2Nemr> PMID:26617239
